(3AR,6R,6AS)-6-((S)-((S)-CYCLOHEX-2-ENYL)(HYDROXY)METHYL)-6A-METHYL-4-OXO-HEXAHYDRO-2H-FURO[3,2-C]PYRROLE-6-CARBALDEHYDE
Homo sapiens, Harmonizome dataset DrugBank Drug Targets

Link: http://www.drugbank.ca/drugs/DB08515
Set type: drug
Association: protein-drug associations by manual literature curation
Measurement: association by literature curation

Genes (14):
PSMA2, PSMB1, PSMA7, PSMB2, PSMA4, PSMB7, PSMA6, PSMB4, PSMB5, PSMA1, PSMA3, PSMB3, PSMB6, PSMA5
